Colon_Solmi08_94genes_ETreatment
Homo sapiens, GeneSigDB

Table 5f. Significantly up-regulated E treatment Genes were selected with p-values < 0.05 and a fold change above 2 (Up-regulated) or below «(Down-regulated) in both cell lines. E = Epidermal growth factor 10 nmol/L; Cx10 = cetuximab 10 nmol/L; Gb = gefitinib 1?mol/L.

Tissue: Colon
Study organism: Human
Platform: Custom cDNA Array
Source paper: PMID 18691415, Table5f1

Genes (86):
RPS23 C19orf53 YIF1A ATP5MC1 ATP11A RAB2B SLC29A2 CUTA DISP3 NFKB2 BTN2A3P DDX54 OTUB2 WDR83OS CDC42EP4 HPS6 SPINK1 CBLL1 ELOF1 PNPLA5 SLC12A7 LBP TMEM255A ASXL2 CIART
MTA1 LRRC8A SEMA6C ZMIZ2 TUSC2 GDF10 FRS3 PITPNM1 FNDC3B PJA1 TRIM47 NRIP2 DLGAP3 JARID2 SUPT3H RAB40B SPRR1B IGSF9B RBPMS GSTO1 TSEN34 PLEKHA5 APH1B FKBP1A TCP10L
CABIN1 CRYAA PLXNB1 LFNG ANAPC11 ABCC10 KCNG2 KRT32 RAD9A TUB INTS7 PPAN FAM124B POLR1E IGF2-AS YIPF3 HMCN1 CDH4 GPR88 CFLAR EFS NXPE4 AP2S1 RPP21 SNRPB
SCO1 DEFB119 HERC6 TBC1D31 PGBD5 GDPD3 MTCH2 LRP6 RPS6KB2 BCL7C SERF2
